Organism: Xenopus laevis
Source: Gene Ontology annotations
Aspect: biological process
Evidence codes: IEA electronic annotation; ISS sequence or structural similarity

Genes annotated directly (2):
- ltn1.L (listerin E3 ubiquitin protein ligase 1 L homeolog): acts upstream of or within, IEA
- rnf10.S (ring finger protein 10 S homeolog): acts upstream of or within, ISS

Further genes annotated to more specific terms (1):
- nemf.L (nuclear export mediator factor L homeolog)

GO term: ribosome-associated ubiquitin-dependent protein catabolic process
The chemical reactions and pathways resulting in the breakdown of a protein or peptide encoded by an aberrant message and associated with a stalled ribosome. Degradation is initiated by the covalent attachment of a ubiquitin group, or multiple ubiquitin groups, to the ribosome-associated protein.
Identifier: GO:1990116
Synonyms: ribosome-associated ubiquitin-dependent protein breakdown; ribosome-associated ubiquitin-dependent protein catabolism; ribosome-associated ubiquitin-dependent protein degradation
Parent terms: is a proteasome-mediated ubiquitin-dependent protein catabolic process
Child terms with annotated genes: CAT tailing (1)
